Organism: Homo sapiens
Source: Enrichr library PFOCR Pathways 2023
Set type: genes read from a pathway figure of a published paper
Resource: https://pfocr.wikipathways.org/

Genes (10):
- TCF7 (transcription factor 7)
- ACP1 (acid phosphatase 1)
- MAP3K7 (mitogen-activated protein kinase kinase kinase 7)
- VCL (vinculin)
- EGFR (epidermal growth factor receptor)
- SRC (SRC proto-oncogene, non-receptor tyrosine kinase)
- RHOA (ras homolog family member A)
- NLK (nemo like kinase)
- NOTCH3 (notch receptor 3)
- FYN (FYN proto-oncogene, Src family tyrosine kinase)

Gene list: PMC5299404 F4
Study: PMC5299404
